Transcription factor: AT5G01380
Species: Arabidopsis thaliana
Database: AGRIS AtRegNet

Confirmed direct targets, PMID 25533953 (1):
- CYP98A3 (cytochrome P450, family 98, subfamily A, polypeptide 3)
